RETINOSCHISIS 1, X-LINKED, JUVENILE
Homo sapiens, DisGeNET, all sources

UMLS: C3714753
Class: Disease or Syndrome

Score 0.3 or more (1):
RS1

Score 0.1 to 0.3 (1):
- CDKL5 (cyclin dependent kinase like 5)

Score below 0.1, mostly text-mined (31):
CD99, SF3B1, SLC5A1, THBS1, ATRX, CCND1, BRAF, CDKN1A, CST3, ESR1, F10, GTF2H1, IGHG3, IL1B, IL5, IL6, PAFAH1B1, STAT3, TLR4, TNF, TP53, VWF, YWHAE, SQSTM1, KHDRBS1,
NUP62, CD274, DCTN4, TET2, RSS, ASXL1
